microRNA set: Infection
Species: Homo sapiens
Database: miEAA, MNDR precursor

microRNAs (18):
hsa-let-7b, hsa-mir-1287, hsa-mir-1290, hsa-mir-142, hsa-mir-15a, hsa-mir-181a-1, hsa-mir-181a-2, hsa-mir-181b-1, hsa-mir-181b-2, hsa-mir-181c, hsa-mir-199a-1, hsa-mir-199a-2, hsa-mir-432, hsa-mir-451a, hsa-mir-641, hsa-mir-664a, hsa-mir-95, hsa-mir-98
